# Lafora disease 2

Organism: Homo sapiens
Source: Alliance of Genome Resources disease annotations
Evidence codes: IAGP association of genotype and phenotype

A Lafora disease that has material basis in homozygous or compound heterozygous mutation in the NHLRC1 gene, which encodes malin, on chromosome 6p22.

Associated genes (1):
- NHLRC1 (NHL repeat containing E3 ubiquitin protein ligase 1): implicated, IAGP

Identifier: DOID:0061211
Synonyms: EPM2B; MELF2; myoclonic epilepsy of Lafora 2; progressive myoclonic epilepsy 2B
Parent terms: is a Lafora disease
